trif
Homo sapiens, Harmonizome dataset GeneRIF Biological Term Annotations

Set type: biological term
Association: gene-biological term associations from literature-supported statements describing functions of genes
Measurement: association by literature curation

Genes (24):
MAPK1, TLR5, TLR6, TRIM38, MAPKAPK2, PTPN6, CD300LF, TLR2, JUN, TRAF6, TLR4, TICAM2, IRF3, IFNB1, SARM1, RIGI, MUC1, EIF2AK2, TICAM1, MAVS, MYD88, TLR3, UBQLN1, IRF7
